autosomal dominant distal hereditary motor neuronopathy 15
Xenopus laevis, Alliance of Genome Resources disease annotations

An autosomal dominant distal hereditary motor neuronopathy that is characterized by adult onset of slowly progressive distal weakness and atrophy of the lower limbs associated with absent reflexes and that has material basis in heterozygous mutation in the BAG3 gene on chromosome 10q26.

Identifier: DOID:0051042
Synonyms: HMND15; NEUROPATHY, DISTAL HEREDITARY MOTOR, AUTOSOMAL DOMINANT 15
Parent terms: is a autosomal dominant distal hereditary motor neuronopathy
Evidence codes: IEA electronic annotation

Associated genes (2):
- bag3.L (BAG cochaperone 3 L homeolog): implicated via orthology, IEA based on BAG3 (Hsa)
- bag3.S (BAG cochaperone 3 S homeolog): implicated via orthology, IEA based on BAG3 (Hsa)
